Increased Circulating Glucose Level (MP:0005559)
Mus musculus, Enrichr library KOMP2 Mouse Phenotypes 2022

Set type: genes associated with a phenotype
Resource: https://www.mousephenotype.org/

Genes (58):
Cdc20, Grhl3, Gng13, Atp8a2, Vangl2, Akt2, Acyp1, Carmil2, Tnfaip1, Ggps1, Ranbp10, Ociad1, Dtnbp1, Slc25a46, Ubap2, Cpe, Csnk1g2, Rnf10, Casp4, Hunk, Chd7, Ndufs3, Man2b2, Usp36, Dnajc19,
Capn12, Lepr, Nras, Dbnl, Trnt1, Triobp, Fbxo2, Brd7, Rhbdf2, Zfyve19, Bscl2, Ccnd2, Dnajc15, Haao, Slc7a11, Usp31, Ezh1, Usp47, Gck, Fam184b, Bbs5, Lrrc41, Mapkapk2, Ccdc40, Afmid,
Gbx1, Elapor1, Fam221a, Mtss2, Fgl1, Klhdc10, Adora2a, Ss18
